Organism: Mus musculus
Source: MSigDB 2026.2.Mm, Mammalian Phenotype Ontology

Members (6):
- Smpd3 (sphingomyelin phosphodiesterase 3, neutral)
- Sytl4 (synaptotagmin-like 4)
- Anxa1 (annexin A1)
- Dmd (dystrophin, muscular dystrophy)
- Tbx19 (T-box 19)
- Lhx3 (LIM homeobox protein 3)

Gene list: MP_ABNORMAL_CORTICOTROPH_MORPHOLOGY
any structural anomaly of an anterior pituitary basophilic cell that produces adrenocorticotrophic hormone (ACTH)
Exact source: MP:0008327
